Organism: Homo sapiens
Source: KEA3, prePPI library
Content: binding partners predicted by PrePPI

Interacting proteins (329):
DAPK3 CHUK PIK3R4 CDK6 CCNB1 JAK3 ACVR1 KSR2 NR6A1 MAPK8IP3 TRIB3 RND2 KALRN SRC ACVRL1 IKBKE PDGFRB MAP2K7 CNTD1 GNAZ BRSK2 SUPT5H FYN ANKRD65 CBLB
PIM1 KIDINS220 GNAS NUDT12 CCND2 WDR54 MAP3K7 LIMK2 WNK2 ANKRD34B AAK1 SRPK2 ANKS4B CHEK1 SIRT1 BTK GRB2 RIMBP3 BMX PLCG1 TSSK6 CDC37 ABL2 LYN COBL
EPHB2 CCNYL3 ANKEF1 EGFR STK38 CASK ILK STK3 PRKACA CCNG1 OXSR1 MAPK12 FLT4 PRKAR1B MAST1 SMURF1 MAPK8IP1 CDK1 PRKCH CDC14B ERN1 MAPK10 DYRK1B ABL1 PDPK1
PRKCA PRKCQ FGFR1 TNNI3K CDK4 YES1 CDK2 HACE1 MAP2K1 ASB14 PTK2B ZEB2 EIF2AK3 MKNK2 PRKCZ CSNK2A2 STK26 RPS6KB2 RET ANKRD24 IGF1R LATS1 TSSK3 ANKK1 CCNF
MAP3K13 EPHA2 MAP3K2 MAP2K4 TNK2 CDK16 CAMK2D MAPK8 CCND3 DNAI2 ALK CCNYL1 CCNE1 ERBB2 ESPNL MYLK PRKG1 ZAP70 MAP3K8 ANKMY2 NLK PRKD1 BRAF ROCK1 SYK
HIPK2 CDC42BPG PPP1R27 TSSK1B MAP3K1 LHX5 BCORL1 CSK PKN1 CDK5R1 EPHA4 GRK5 STK4 PTK2 MAP2K6 SRPK1 PPP1R12C TRIP6 MAST4 ANKRD37 ERBB4 CDKN2A ASB11 STK25 DMPK
CCNP GNAO1 CDK8 CCNL2 HOXB1 RPS6KA5 EP300 PRKACB CDKL2 PHIP CDK15 KIT CCND1 PNCK PRKCI PAK2 NOTCH4 PPFIA2 MIXL1 APP GRK2 CDKL4 CSNK2A1 RPS6KA2 EIF2AK2
RPS6KB1 ANKRD50 TTBK2 EPHA3 MATK LATS2 LCK CDK5 HSPA4 AKT1 TGFBR2 AKT3 RARA ESR1 PRKCG GNB5 MAP4K5 AURKA PLS3 FANK1 CDK14 ESPN PLK3 DYNC2LI1 BMP2K
CHEK2 MAPK9 GABPB2 FLT1 NEK6 BRSK1 MAP3K5 CCNA2 MAP3K11 CDK5R2 STK32C YWHAE STK32B EIF2S1 PLK1 PLEKHH3 IRAK1 PAK1 NEK9 CBLC CAMK2A JAK2 NOTCH1 MAPK3 GRK1
ANKAR AMHR2 EFCAB6 MAPK6 GSK3A FGFR2 RIMBP3B ANKRD42 MAP3K20 MAP3K10 CCNT1 ANKRD13C IKBKB RPS6KA1 ROR1 WEE1 PRKCE IBTK CSNK1A1 JAK1 MAP2K2 ERBB3 INSR TAOK1 CDK9
ABTB2 MAP3K14 MAPK14 WNK1 TGFBR1 MAP4K1 YWHAQ GSK3B PHKG1 CDK13 LRRK2 PRKG2 PRKCD PRKAA1 ITK CAMK1 MAP3K3 STK11 FKBP5 HCK MAP3K15 MARK2 LIMK1 MAK ASB10
NEK3 MARK3 SGK1 INVS EDIL3 MOS DYRK1A MAPK15 PIK3R1 CDKL3 RAF1 CDC14A ANKS6 MKNK1 CAMK1G CCNT2 RPS6KA4 FGR PRKCB PAK4 RPS6KA3 PHKG2 MAPK11 NEK8 MAP3K19
CAMKK1 MAPKAPK2 NEK1 CSNK1D GUCY2F MAP3K4 SPEG BMPR1B CSNK1E NTRK1 NSMAF AHI1 RYK CAMKK2 PLA2G6 PRKAR2A DCLK2 PSMB5 TEC BMPR2 DUSP10 ROCK2 MAPK1 CCNY DZANK1
MYO3B FES CDK11A MAPKAPK5

Kinase: CDKL1 (cyclin dependent kinase like 1)
